methylcrotonoyl-CoA carboxylase complex
Dictyostelium discoideum, Gene Ontology annotations

A protein complex capable of methylcrotonoyl-CoA carboxylase activity. In mammals, it is a mitochondrial complex comprising a dodecamer of 6 alpha and 6 beta subunits: MCCC-alpha has a covalently bound biotin essential for the ATP-dependent carboxylation; MCCC-beta possesses carboxyltransferase activity which presumably is essential for binding to 3-methylcrotonyl-CoA.

Identifier: GO:1905202
Parent terms: is a catalytic complex
Aspect: cellular component
Evidence codes: IBA biological aspect of ancestor

Genes annotated directly (1):
- mccB (3-methylcrotonyl-CoA:carbon dioxide ligase beta subunit): part of, IBA
